Organism: Homo sapiens
Source: Comparative Toxicogenomics Database

Marker or mechanism genes (8):
- PLEKHA7 (pleckstrin homology domain containing A7): PMID 22922875, 27064256
- COL11A1 (collagen type XI alpha 1 chain): PMID 22922875, 27064256
- EPDR1 (ependymin related 1): PMID 27064256
- FERMT2 (FERM domain containing kindlin 2): PMID 27064256
- GLIS3 (GLIS family zinc finger 3): PMID 27064256
- PRSS56 (serine protease 56): PMID 21532570
- SH3PXD2B (SH3 and PX domains 2B): PMID 28719234
- CHAT (choline O-acetyltransferase): PMID 27064256

Disease: Glaucoma, Angle-Closure
Identifier: MESH:D015812
